# abnormal histone deacetylation at the silent mating-type locus during vegetative growth

Organism: Schizosaccharomyces pombe
Source: PomBase single-locus phenotype annotations

A cellular process phenotype observed in the vegetative growth phase of the life cycle in which histone deacetylation is abnormal at the silent-mating type locus.

Genes whose perturbation gives this phenotype (1):
- clr3 (class 2 histone deacetylase Clr3): clr3-735 (amino_acid_mutation, Not assayed or wild type, Chromatin immunoprecipitation experiment) PMID:16246721

Identifier: FYPO:0008157
Parent terms: is a abnormal histone deacetylation during vegetative growth
